Organism: Rattus norvegicus
Source: SMPDB, Enrichment Map gene sets
Note: members projected from human orthologs

Genes (5):
Cept1, Chka, Pcyt2, Pisd, Ptdss1

Pathway: Phosphatidylethanolamine Biosynthesis
Identifier: SMP0029731
